Organism: Homo sapiens
Source: miEAA, NPInter mature

microRNAs (1):
hsa-miR-7-2-3p

microRNA set: NONHSAG021733
